cytochrome P450 oxidoreductase deficiency
Rattus norvegicus, Alliance of Genome Resources disease annotations

A steroid inherited metabolic disorder that is characterized by combined deficiency of P450C17 and P450C21 and accumulation of steroid metabolites and that has material basis in homozygous or compound heterozygous mutations in the POR gene, which encodes cytochrome p450 oxidoreductase, on chromosome 7q11.2.

Identifier: DOID:0080925
Synonyms: congenital adrenal hyperplasia due to cytochrome P450 oxidoreductase deficiency; disordered steroidogenesis due to cytochrome P450 oxidoreductase deficiency; DISORDERED STEROIDOGENESIS DUE TO POR DEFICIENCY
Parent terms: is a autosomal recessive disease; is a steroid inherited metabolic disorder
Evidence codes: IEA electronic annotation

Associated genes (1):
- Por (cytochrome p450 oxidoreductase): implicated via orthology, IEA based on POR (Hsa)
